Proteus syndrome
Homo sapiens, DISEASES (Jensen lab), knowledge channel; confidence from 1 to 5

A syndrome characterized by highly variable, progressive features including asymmetric and disproportionate overgrowth of body parts, connective tissue nevi, epidermal nevi, dysregulated adipose tissue, vascular malformations, dysmorphic facies with seizures or intellectual disability, and tumors that has material basis in mosaicism for a somatic activating mutation in the AKT1 gene on chromosome 14q32.3. There is significant risk of deep vein thrombosis.

Identifier: DOID:13482
Synonyms: Elephant Man Disease; partial gigantism of hands and feet, nevi, hemihypertrophy, and macrocephaly; Proteus like syndrome
Parent terms: is a bone development disease; is a syndrome; is a Congenital Limb Deformities; is a Multiple Abnormalities

Genes annotated directly (1):
- AKT1 (AKT serine/threonine kinase 1): confidence 5, MedlinePlus
